Organism: Homo sapiens
Source: Human Phenotype Ontology gene annotations

Genes with this phenotype in their diseases (8):
- CIROP (ciliated left-right organizer metallopeptidase): visceral heterotaxy 12 (OMIM:619702, 5/21)
- CIROZ (ciliated left-right organizer protein containing ZP-N domains): visceral heterotaxy 14 (OMIM:621080, 10/10)
- DAW1 (dynein assembly factor with WD repeats 1): ciliary dyskinesia, primary, 52 (OMIM:620570, 2/5)
- DNAAF5 (dynein axonemal assembly factor 5): primary ciliary dyskinesia 18 (OMIM:614874, 1/9)
- GDF1 (growth differentiation factor 1): right atrial isomerism (OMIM:208530)
- NODAL (nodal growth differentiation factor): heterotaxy, visceral, 5, autosomal (OMIM:270100, 17/35)
- ODAD4 (outer dynein arm docking complex subunit 4): primary ciliary dyskinesia 35 (OMIM:617092, 1/3)
- SMAD2 (SMAD family member 2): congenital heart defects, multiple types, 8, with or without heterotaxy (OMIM:619657, 1/3)

Phenotype: Abdominal situs ambiguus
An abnormality in which the abdominal organs are positioned in such a way with respect to each other and the left-right axis as to be not clearly lateralised and thus have neither the usual, or normal (situs solitus), nor the mirror-imaged (situs inversus) arrangements.
Identifier: HP:0031565
Parent terms: is a Abnormality of abdominal situs
